Organism: Homo sapiens
Source: GenCC gene-disease validity submissions

Genes (1):
- TRIP11 (thyroid hormone receptor interactor 11): supportive (autosomal recessive, Orphanet) PMID:30728324

Disease: odontochondrodysplasia 1
Identifier: MONDO:0100325
